# idebenone

Organism: Homo sapiens
Source: DSigDB
Evidence: text mining of abstracts

Genes named with it (2):
- ATP8A2 (ATPase phospholipid transporting 8A2): PMID 23313093, 21063922, 24900738, 20955109, 20689595, 23758163
- FXN (frataxin): PMID 22411849, 20856912, 23542074, 23625326, 21782979, 21687738
